Organism: Mus musculus
Source: Alliance of Genome Resources disease annotations
Evidence codes: IEA electronic annotation

Associated genes (1):
- Pcna (proliferating cell nuclear antigen): implicated via orthology, IEA based on PCNA (Hsa)

Disease: ataxia-telangiectasia-like disorder 2
An autosomal recessive cerebellar ataxia that is characterized by developmental delay, ataxia, and sensorineural hearing loss and that has material basis in homozygous mutation in the PCNA gene on chromosome 20p12.
Identifier: DOID:0081385
Synonyms: ATLD2; PCNA-related condition; PCNA-related progressive neurodegenerative photosensitivity syndrome
Parent terms: is a Ataxia Telangiectasia Like Disorder
